Relations of Homo sapiens PCIF1 in curated interaction databases, through Pathway Commons

PCIF1 interacts with APP (BioGRID) [PMID 21832049]; CAMSAP2 (IntAct/BioGRID) [PMID 26496610]; DDA1 (BioGRID) [PMID 37689310]; FANCM (IntAct/BioGRID) [PMID 26496610]; HDAC3 (IntAct) [PMID 17126328]; HNRNPUL1 (IntAct/BioGRID) [PMID 26496610]; MNAT1 (IntAct/BioGRID) [PMID 26496610]; NCBP2 (BioGRID) [PMID 29395067]; PARP16 (IntAct/BioGRID) [PMID 26496610]; PDX1 (BioGRID/HPRD) [PMID 15121856, 17126328, 28036027]; PKM (IntAct) [PMID 24606918]; POLR2A (IntAct/BioGRID/HPRD) [PMID 12565871, 26496610]; POLR2C (BioGRID) [PMID 34079125]; POLR2I (IntAct/BioGRID) [PMID 26496610]; PPP1CA (IntAct/BioGRID) [PMID 19389623]; RNF123 (BioGRID) [PMID 29676528]; S100A2 (BioGRID) [PMID 33961781]; S100P (BioGRID) [PMID 33961781]; TRIM67 (BioGRID) [PMID 36215168]; TRIR (IntAct/BioGRID) [PMID 26496610]; TUT7 (IntAct/BioGRID) [PMID 26496610]; ZRANB1 (BioGRID) [PMID 35944360].